# PRDM5 (PR/SET domain 5)

Organism: Homo sapiens
Source: ChEA3 tissue library, other lower GI
Content: genes co-expressed with the factor in samples of this tissue

Co-expressed genes (300):
ZNF638, TET2, BRWD1, PCM1, ZNF37A, TOGARAM1, ZNF280D, CPLANE1, TAS2R64P, FBXL4, ZNF254, LRP6, UGGT2, DDHD1, RP11-536C10.3, HACE1, RP11-749H20.3, MGA, DYNC2H1, RIF1, AC000367.1, ZMYM2, TAS2R30, MON2, USP34,
TECRL, PIAS2, CCDC169, HECTD1, MATR3, ZNF678, PUS7L, CLN5, ATF7IP, TAS2R15P, ZNF451, PIK3C3, ATM, TRAPPC3L, ZBTB37, ERCC6L2, ATAD2B, RAD51B, ZNF484, NCBP1, DELEC1, PPIP5K2, MLH3, LECT2, RALGAPA1,
MED13, NF1, WFDC11, RANBP2, MTAP, FER, ZNF644, ZNF81, PTPN4, RC3H1, ZBED6, RICTOR, CLOCK, KIAA0825, MIB1, USP37, SP3, ASB4, PHF20L1, SRD5A1, GGNBP1, AQR, AC092881.1, FANCM, ATRX,
CAPS2, PHC3, RPS4XP5, ARID2, XPO4, ZNF148, ZNF736, MKLN1, UBR3, PCNX4, RP11-453N18.1, ZNF780A, CPN2, KCNV1, ZNF594, CHML, ANGEL2, SNX13, TAS2R31, SMAD2, TPR, ZNF207, AC002400.1, ATR, PGBD2,
SENP6, TPRXL, QSER1, ZPBP2, TEX35, ZZZ3, RLIM, CLASP2, AC073052.1, UBR1, DZIP3, CHD1, TRIM33, CFAP69, TRIP11, B4GALNT2, ZNF286A, MAP3K1, ZDHHC15, OR11A1, RP11-631M21.7, ZNF441, SHPRH, ZFYVE9, TPH2,
RTTN, ICE2, UBE3A, CYB5R4, SESN3, TMC2, TMEM106B, AKAP11, CYP46A1, SMCHD1, RP11-484L7.2, TASOR2, KANSL1L, IPO11, BLTP1, STAG1, ZYG11B, PDS5A, RNF169, PTBP2, BRAF, NHLRC2, ALG10B, ZNF480, AL023806.1,
ASH1L, TAS2R19, AP000866.1, KLHL11, RP11-157K17.5, ZNF292, ZNF782, ZNF510, ZSCAN30, PHIP, MCM9, ALMS1, SMG1, TIGD1, IQCF3, SHOC1, VPS54, SMAD5, DIS3, RNF138P1, UNC80, DYNAP, CDH12P2, KLHL7, BRD10,
ZNF37BP, FCRL5, MYO9A, JMJD1C, LATS1, PTAR1, FNTA, USP45, SCAF8, FGF13, TUT4, TTC3, CH17-64J14.4, ITPR2, TPP2, ZC3H11D, RSPRY1, ZNF780B, PDS5B, TOP2B, DGKH, TBL1XR1, UBR5, PTEN, DICER1,
GADL1, RAB3GAP2, SPATA6L, RBM12B, HTRA4, AP002962.1, SP4, ATF2, APLF, SCAF11, SMAD4, ZNF17, BPTF, TCF4, ZNF43, STK3, PSMD10P1, NAA25, FBXO15, MSH6, MMS22L, RASA1, EPC2, BNIP3P10, DNAH14,
ZBTB44, MARCHF7, TCF12, WDR41, ERCC6, USP33, THADA, RO60, PHF3, NLGN1, OSTCP8, N4BP2L2, RNF138, RP11-351O1.4, BMPR1A, ZNF670-ZNF695, XRCC2, MBD5, LCLAT1, VPS13B, CRYBG3, EMSY, SETX, NUP58, LTN1,
POFUT3, TAS2R14, RGPD6, RP11-568G11.4, TENT2, ZNF519, ICE1, ZC3H11A, TASOR, ZNF493, RAB11FIP1P1, BNIP3P40, AL596220.1, RP11-274J7.3, DYRK1A, RP11-75A9.3, PTPRG, NUDT13, KATNAL1, RNF152, ARFGEF1, ADAM32, SPRED1, SMC6, ZNF84,
ZFYVE16, TAS2R50, N4BP2, CPSF2, LHFPL5, DCP2, MRPS30, SPAG9, CEP85L, TRPS1, MRTFB, CAND1, SCFD1, AL138479.3, PDE7A, ZBTB41, PLEKHA5, MPHOSPH9, NPAT, GMPS, TRPM7, GCFC2, RLF, ZNF121, SMARCAD1
